Module: signal transduction, plasma membrane (M82)
Species: Homo sapiens
Database: Blood transcription modules (Li and others, 2014)

Genes (13):
- PDGFRB (platelet derived growth factor receptor beta)
- SNAI2 (snail family transcriptional repressor 2)
- DOCK4 (dedicator of cytokinesis 4)
- IGFBP5 (insulin like growth factor binding protein 5)
- FN1 (fibronectin 1)
- SFRP2 (secreted frizzled related protein 2)
- NR2F2 (nuclear receptor subfamily 2 group F member 2)
- COL1A2 (collagen type I alpha 2 chain)
- LAMC1 (laminin subunit gamma 1)
- FAP (fibroblast activation protein alpha)
- COL1A1 (collagen type I alpha 1 chain)
- DLC1 (DLC1 Rho GTPase activating protein)
- PDGFRA (platelet derived growth factor receptor alpha)
